maturity-onset diabetes of the young type 3
Homo sapiens, GenCC gene-disease validity submissions

Identifier: MONDO:0010894

Genes (1):
- HNF1A (HNF1 homeobox A): strong (autosomal dominant, Genomics England PanelApp); strong (autosomal dominant, Labcorp Genetics (formerly Invitae)) PMID:8945470 PMID:9097962; strong (autosomal dominant, PanelApp Australia) PMID:9097962 PMID:9112026
